GO term: regulation of CD4-positive, alpha-beta T cell activation
Species: Mus musculus
Database: Gene Ontology annotations
Description: Any process that modulates the frequency, rate or extent of CD4-positive, alpha-beta T cell activation.
Identifier: GO:2000514
Parent terms: is a regulation of alpha-beta T cell activation
Regulates: regulates CD4-positive, alpha-beta T cell activation
Child terms with annotated genes: regulation of CD4-positive, alpha-beta T cell differentiation (64); regulation of CD4-positive, alpha-beta T cell costimulation (2); negative regulation of CD4-positive, alpha-beta T cell activation (37); positive regulation of CD4-positive, alpha-beta T cell activation (44); regulation of T-helper 1 cell activation (1); regulation of CD4-positive, alpha-beta T cell proliferation (13); regulation of T-helper 2 cell activation (2)
Aspect: biological process
Evidence codes: IEA electronic annotation; ISO sequence orthology

Genes annotated directly (1):
- Ager (advanced glycosylation end product-specific receptor): involved in, IEA; ISO

Further genes annotated to more specific terms (79):
- Cd44 (CD44 antigen)
- Smad7 (SMAD family member 7)
- Zc3h12a (zinc finger CCCH type containing 12A)
- Il4 (interleukin 4)
- Socs5 (suppressor of cytokine signaling 5)
- Kcnk18 (potassium channel, subfamily K, member 18)
- Shb (src homology 2 domain-containing transforming protein B)
- Ccl19 (C-C motif chemokine ligand 19)
- Rc3h2 (ring finger and CCCH-type zinc finger domains 2)
- Cd83 (CD83 antigen)
- Brd4 (bromodomain containing 4)
- Mir301 (microRNA 301)
- Zbtb7b (zinc finger and BTB domain containing 7B)
- Rc3h1 (RING CCCH (C3H) domains 1)
- Anxa1 (annexin A1)
- Nckap1l (NCK associated protein 1 like)
- Lgals1 (lectin, galactose binding, soluble 1)
- Ripk2 (receptor (TNFRSF)-interacting serine-threonine kinase 2)
- Cd55 (CD55 molecule, decay accelerating factor for complement)
- Ccr2 (C-C motif chemokine receptor 2)
- Il6 (interleukin 6)
- Arg2 (arginase type II)
- Cd274 (CD274 antigen)
- Cd81 (CD81 antigen)
- Bcl6 (B cell leukemia/lymphoma 6)
- Gpr65 (G-protein coupled receptor 65)
- Runx3 (runt related transcription factor 3)
- Twsg1 (twisted gastrulation BMP signaling modulator 1)
- Cd69 (CD69 antigen)
- Socs1 (suppressor of cytokine signaling 1)
- Jak3 (Janus kinase 3)
- Irgm1 (immunity-related GTPase family M member 1)
- Pf4 (platelet factor 4)
- Prkcq (protein kinase C, theta)
- Ap3b1 (adaptor-related protein complex 3, beta 1 subunit)
- Zfp35 (zinc finger protein 35)
- Il2 (interleukin 2)
- Sash3 (SAM and SH3 domain containing 3)
- Xcl1 (chemokine (C motif) ligand 1)
- Cbfb (core binding factor beta)
- Il18 (interleukin 18)
- Nfkbid (nuclear factor of kappa light polypeptide gene enhancer in B cells inhibitor, delta)
- Gimap3 (GTPase, IMAP family member 3)
- Loxl3 (lysyl oxidase-like 3)
- Klhl25 (kelch-like 25)
- Il4ra (interleukin 4 receptor, alpha)
- Rara (retinoic acid receptor, alpha)
- Hmgb1 (high mobility group box 1)
- Irf1 (interferon regulatory factor 1)
- Opa1 (OPA1, mitochondrial dynamin like GTPase)
- Ep300 (E1A binding protein p300)
- Foxp3 (forkhead box P3)
- Cd55b (CD55 molecule, decay accelerating factor for complement B)
- Lgals9 (lectin, galactose binding, soluble 9)
- Sh3rf1 (SH3 domain containing ring finger 1)
- Gimap5 (GTPase, IMAP family member 5)
- Ccr7 (C-C motif chemokine receptor 7)
- Tgfb1 (transforming growth factor, beta 1)
- Nfkbiz (nuclear factor of kappa light polypeptide gene enhancer in B cells inhibitor, zeta)
- Il27 (interleukin 27)
- Il23a (interleukin 23, alpha subunit p19)
- Hlx (H2.0-like homeobox)
- Tarm1 (T cell-interacting, activating receptor on myeloid cells 1)
- Brd2 (bromodomain containing 2)
- Tnfsf18 (tumor necrosis factor (ligand) superfamily, member 18)
- Prkcz (protein kinase C, zeta)
- Nlrp3 (NLR family, pyrin domain containing 3)
- Tgfbr2 (transforming growth factor, beta receptor II)
- Stat5a (signal transducer and activator of transcription 5A)
- Runx1 (runt related transcription factor 1)
- Cd160 (CD160 antigen)
- Gata3 (GATA binding protein 3)
- Vsir (V-set immunoregulatory receptor)
- Mir326 (microRNA 326)
- Tbx21 (T-box 21)
- Tnfsf4 (tumor necrosis factor (ligand) superfamily, member 4)
- Ascl2 (achaete-scute family bHLH transcription factor 2)
- Malt1 (MALT1 paracaspase)
- Il2rg (interleukin 2 receptor, gamma chain)
